# regulation of gastrulation (GO:0010470)

Organism: Caenorhabditis elegans
Source: WormEnrichr library GO Biological Process GeneRIF
Set type: genes linked to the term through PubMed papers that mention both

Genes (9):
skn-1 pop-1 hmr-1 sax-7 mrck-1 cdc-42 hlh-16 npp-19 mau-2
